Organism: Homo sapiens
Source: Harmonizome dataset NURSA Protein Complexes
Set type: protein complex
Association: protein-protein complex associations by identification of protein in complex recovered using IP-MS
Measurement: protein complex by immuno-precipitation followed by mass spectrometry

Genes (93):
- ACTG1 (actin gamma 1)
- ACTG2 (actin gamma 2, smooth muscle)
- ALDOA (aldolase, fructose-bisphosphate A)
- ANAPC7 (anaphase promoting complex subunit 7)
- ANP32B (acidic nuclear phosphoprotein 32 family member B)
- CDK3 (cyclin dependent kinase 3)
- CLIC1 (CLIC family member 1)
- CNOT9 (CCR4-NOT transcription complex subunit 9)
- COPG1 (coat protein complex I subunit gamma 1)
- DCD (dermcidin)
- DDX17 (DEAD-box helicase 17)
- DDX39A (DExD-box helicase 39A)
- DDX3Y (DEAD-box helicase 3 Y-linked)
- DSP (desmoplakin)
- EEF1A1 (eukaryotic translation elongation factor 1 alpha 1)
- EEF1A2 (eukaryotic translation elongation factor 1 alpha 2)
- EEF1B2 (eukaryotic translation elongation factor 1 beta 2)
- EEF1D (eukaryotic translation elongation factor 1 delta)
- EFTUD2 (elongation factor Tu GTP binding domain containing 2)
- EIF4A2 (eukaryotic translation initiation factor 4A2)
- ENC1 (ectodermal-neural cortex 1)
- ENO1 (enolase 1)
- FASN (fatty acid synthase)
- GAPDH (glyceraldehyde-3-phosphate dehydrogenase)
- GATAD2B (GATA zinc finger domain containing 2B)
- GCN1 (GCN1 activator of EIF2AK4)
- GTF2I (general transcription factor IIi)
- HDAC2 (histone deacetylase 2)
- HDLBP (high density lipoprotein binding protein)
- HMGB1P10 (high mobility group box 1 pseudogene 10)
- HNRNPK (heterogeneous nuclear ribonucleoprotein K)
- HNRNPM (heterogeneous nuclear ribonucleoprotein M)
- HNRNPU (heterogeneous nuclear ribonucleoprotein U)
- HSP90AA1 (heat shock protein 90 alpha family class A member 1)
- HSP90AB1 (heat shock protein 90 alpha family class B member 1)
- HSPA1B (heat shock protein family A (Hsp70) member 1B)
- HSPA1L (heat shock protein family A (Hsp70) member 1 like)
- HSPA2 (heat shock protein family A (Hsp70) member 2)
- HSPA5 (heat shock protein family A (Hsp70) member 5)
- HSPA6 (heat shock protein family A (Hsp70) member 6)
- HSPA8 (heat shock protein family A (Hsp70) member 8)
- HSPB1 (heat shock protein family B (small) member 1)
- IQGAP1 (IQ motif containing GTPase activating protein 1)
- KPNB1 (karyopherin subunit beta 1)
- LAS1L (LAS1 like ribosome biogenesis factor)
- LDHA (lactate dehydrogenase A)
- LDHB (lactate dehydrogenase B)
- LMNA (lamin A/C)
- MAD1L1 (mitotic arrest deficient 1 like 1)
- MATR3 (matrin 3)
- MBD3 (methyl-CpG binding domain protein 3)
- MSH6 (mutS homolog 6)
- NACA (nascent polypeptide associated complex subunit alpha)
- NUMA1 (nuclear mitotic apparatus protein 1)
- ORC6 (origin recognition complex subunit 6)
- PARP1 (poly(ADP-ribose) polymerase 1)
- PCBP1 (poly(rC) binding protein 1)
- PCBP2 (poly(rC) binding protein 2)
- PLIN3 (perilipin 3)
- POLR1C (RNA polymerase I and III subunit C)
- PPP2CB (protein phosphatase 2 catalytic subunit beta)
- PSMD14 (proteasome 26S subunit, non-ATPase 14)
- PSMD7 (proteasome 26S subunit, non-ATPase 7)
- PSME3 (proteasome activator subunit 3)
- PTBP1 (polypyrimidine tract binding protein 1)
- RAVER1 (ribonucleoprotein, PTB binding 1)
- RECQL (RecQ like helicase)
- RPA3 (replication protein A3)
- RPS27A (ribosomal protein S27a)
- RUVBL1 (RuvB like AAA ATPase 1)
- RUVBL2 (RuvB like AAA ATPase 2)
- SF3B2 (splicing factor 3b subunit 2)
- SFPQ (splicing factor proline and glutamine rich)
- SLX9 (SLX9 ribosome biogenesis factor)
- SNRNP200 (small nuclear ribonucleoprotein U5 subunit 200)
- TOP2A (DNA topoisomerase II alpha)
- TPM3 (tropomyosin 3)
- TRIM21 (tripartite motif containing 21)
- TUBA1B (tubulin alpha 1b)
- TUBA1C (tubulin alpha 1c)
- TUBA3E (tubulin alpha 3e)
- TUBB (tubulin beta class I)
- TUBB2A (tubulin beta 2A class IIa)
- TUBB3 (tubulin beta 3 class III)
- TUBB4B (tubulin beta 4B class IVb)
- TUBB6 (tubulin beta 6 class V)
- TUBB7P (tubulin beta 7 pseudogene)
- U2AF1 (U2 small nuclear RNA auxiliary factor 1)
- UBA52 (ubiquitin A-52 residue ribosomal protein fusion product 1)
- UBE2S (ubiquitin conjugating enzyme E2 S)
- WRNIP1 (WRN helicase interacting protein 1)
- XRCC6 (X-ray repair cross complementing 6)
- YWHAE (tyrosine 3-monooxygenase/tryptophan 5-monooxygenase activation protein epsilon)

Gene set: BL2074 (RECQL)
